Organism: Gallus gallus
Source: Gene Ontology annotations
Aspect: biological process
Evidence codes: IEA electronic annotation

Genes annotated directly (1):
- CLDN19 (claudin 19): involved in, IEA

GO term: regulation of transepithelial transport
Any process that modulates the frequency, rate or extent of transepithelial transport.
Identifier: GO:0150111
Parent terms: is a regulation of transport
Regulates: regulates transepithelial transport
